Organism: Candida dubliniensis CD36
Source: Gene Ontology annotations
Aspect: biological process
Evidence codes: IEA electronic annotation

Genes annotated directly (1):
- CD36_31490 (serine/threonine protein kinase): acts upstream of or within, IEA

GO term: intracellular potassium ion homeostasis
A homeostatic process involved in the maintenance of a steady state level of potassium ions within a cell.
Identifier: GO:0030007
Synonyms: cellular potassium ion homeostasis
Parent terms: is a intracellular monoatomic cation homeostasis; is a potassium ion homeostasis
